GO0045596 negative regulation of cell differentiation
Mus musculus, miEAA, miRWalk GO mature

microRNAs (30):
mmu-let-7b-5p, mmu-miR-124-3p, mmu-miR-134-5p, mmu-miR-136-5p, mmu-miR-146a-5p, mmu-miR-15a-5p, mmu-miR-16-5p, mmu-miR-17-5p, mmu-miR-181a-5p, mmu-miR-182-5p, mmu-miR-190a-5p, mmu-miR-19b-3p, mmu-miR-200a-3p, mmu-miR-200b-3p, mmu-miR-206-3p, mmu-miR-223-3p, mmu-miR-23b-3p, mmu-miR-26a-5p, mmu-miR-296-5p, mmu-miR-297a-5p, mmu-miR-31-5p, mmu-miR-324-3p, mmu-miR-340-5p, mmu-miR-34a-5p, mmu-miR-34b-5p,
mmu-miR-362-5p, mmu-miR-425-5p, mmu-miR-470-5p, mmu-miR-7b-5p, mmu-miR-9-5p
